microRNA set: caspase binding
Species: Homo sapiens
Database: miEAA, miRPathDB GO Molecular function mature

microRNAs (1):
hsa-miR-34a-5p
